Organism: Homo sapiens
Source: GenCC gene-disease validity submissions

Genes (1):
- ADAMTS19 (ADAM metallopeptidase with thrombospondin type 1 motif 19): strong (autosomal recessive, Labcorp Genetics (formerly Invitae)) PMID:136262 PMID:31844321; strong (autosomal recessive, G2P) PMID:31844321 PMID:32323311; strong (autosomal recessive, PanelApp Australia) PMID:31844321 PMID:32323311

Disease: cardiac valvular dysplasia 2
Identifier: MONDO:0859572
